Organism: Drosophila melanogaster
Source: FlyBase phenotype annotations (phenotypic class, or the anatomical structure affected)
Further genes annotated only to more specific terms: 2312

Genes whose perturbation gives this phenotype (33):
- cdi (center divider): cdi<07013> PMID:8978055
- emc (extra macrochaetae): emc<1> (somatic clone) PMID:8562423
- E(z) (Enhancer of zeste): E(z)<61> (heat sensitive) PMID:8413234
- odd (odd skipped): odd<5> PMID:8905296
- hop (hopscotch): hop<12> (germline clone) PMID:2499512
- Delta (delta): Delta<RevF10> (germline clone) PMID:9169848
- pio (piopio): pio<2R-16> (posterior) PMID:9136017; pio<unspecified> (posterior) PMID:9136017
- l(1)1Fd (lethal (1) 1Fd): l(1)1Fd<1> (germline clone) PMID:2499512
- l(1)1P2 (lethal (1) 1P2): l(1)1P2<1> (germline clone) PMID:2499512
- lilli (lilliputian): lilli<00632> (maternal effect) PMID:8978055
- blp (black pearl): blp<01618> PMID:8978055
- HDAC1 (Histone deacetylase 1): HDAC1<04556> (maternal effect) PMID:8978055
- ftz (fushi tarazu): ftz<hs.PS> PMID:4079981
- Atpalpha (Na pump alpha subunit): Atpα<01164> PMID:8978055
- Gprk2 (G protein-coupled receptor kinase 2): Gprk2<06936> PMID:9217001
- l(3)04837 (lethal (3) 04837): l(3)04837<04837> (maternal effect) PMID:8978055
- wg (wingless): wg<l-8> PMID:9118222
- l(3)03719: l(3)03719<03719> (maternal effect) PMID:8978055
- inv (invected): inv<12A-11> PMID:9108369
- fu (fused): fu<41> (posterior) PMID:3118195
- Cdk4 (Cyclin-dependent kinase 4): Cdk4<05428> (maternal effect) PMID:8978055
- ftz-f1 (ftz transcription factor 1): ftz-f1<03649> (maternal effect) PMID:8978055
- CtBP (C-terminal Binding Protein): CtBP<03463> (maternal effect) PMID:8978055
- arm (armadillo): arm<5> PMID:9118222; arm<S6.Tag:MYC> PMID:8794868; arm<S11.Tag:MYC> PMID:8794868; 4 more
- sgl (sugarless): sgl<08310> (ventral) PMID:9217004
- l(1)9PP1: l(1)9PP1<1> (germline clone) PMID:2499512
- esc (extra sexcombs): esc<2> PMID:1350533
- Stat92E (Signal-transducer and activator of transcription protein at 92E): Stat92E<HJ> PMID:9032284; Stat92E<06346> PMID:9032284
- l(1)10P11: l(1)10P11<1> (germline clone) PMID:2499512
- bun (bunched): bun<00255> PMID:8978055
- Kr-h1 (Kruppel homolog 1): Kr-h1<1> PMID:10772791
- pan (pangolin): pan<3> PMID:9118222; pan<2> PMID:9118222; pan<13a> PMID:9118222
- hry (hairy): hry<08247> PMID:8978055; hry<i22> PMID:3955654

Phenotype: segment
One of the repeated divisions of the whole organism.
Identifier: FBbt:00000003
Parent terms: is a anterior-posterior subdivision of organism
Child terms with annotated genes: head segment (374); thoracic segment (1699); abdominal segment (555); embryonic segment (201); larval segment (683); adult segment (1959)
